Organism: Saccharomyces cerevisiae
Source: YeastCyc, ConsensusPathDB

Genes (9):
- ECI1 (dodecenoyl-CoA isomerase)
- FAA1 (long-chain fatty acid-CoA ligase FAA1)
- FAA2 (medium-chain fatty acid-CoA ligase FAA2)
- FAA3 (long-chain fatty acid-CoA ligase FAA3)
- FAA4 (long-chain fatty acid-CoA ligase FAA4)
- FAT1 (long-chain fatty acid transporter FAT1)
- FOX2 (bifunctional hydroxyacyl-CoA dehydrogenase/enoyl-CoA hydratase FOX2)
- POT1 (acetyl-CoA C-acyltransferase)
- POX1 (acyl-CoA oxidase)

Pathway: fatty acid oxidation (non-cyclic)
